Organism: Drosophila melanogaster
Source: FlyEnrichr library GO Biological Process GeneRIF Predicted zscore
Set type: genes predicted for the term from their co-expression with genes already linked to it

Genes (15):
hang H CoRest chif Nup153 Polr2A stwl drosha enok Ino80 Tlk hop Sfmbt sstn nito

Gene list: negative regulation of translation (GO:0017148)
